negative regulation of CD40 signaling pathway
Mus musculus, Gene Ontology annotations

Any process that stops, prevents or reduces the frequency, rate or extent of signaling via the CD40 signaling pathway.

Identifier: GO:2000349
Synonyms: negative regulation of CD40 signalling pathway
Parent terms: is a negative regulation of signal transduction; is a regulation of CD40 signaling pathway
Regulates: negatively regulates CD40 signaling pathway
Aspect: biological process
Evidence codes: IEA electronic annotation; ISO sequence orthology; ISS sequence or structural similarity

Genes annotated directly (2):
- Tnfaip3 (tumor necrosis factor, alpha-induced protein 3): involved in, ISS; IEA; ISO
- Slamf1 (signaling lymphocytic activation molecule family member 1): involved in, IEA; ISO
